Relations of Homo sapiens SP3 in curated interaction databases, through Pathway Commons

SP3 interacts with ABCB1 (BioGRID) [PMID 23133566]; ADAMTS12 (BioGRID) [PMID 26186194, 33961781]; ADIPOQ (BIND) [PMID 15619633]; AFG1L (BIND) [PMID 11314031]; AKAP12 (BIND) [PMID 11314031]; AKT1 (BioGRID) [PMID 15342781]; ALDH8A1 (BIND) [PMID 11314031]; ARPC4 (BIND) [PMID 15619633]; ATP5PB (BioGRID) [PMID 33961781]; B4GALT4 (BioGRID) [PMID 26186194]; BRD2 (BIND) [PMID 11314031]; CAGE1 (BIND) [PMID 11314031]; CCDC14 (BIND) [PMID 15619633]; CCN2 (BIND) [PMID 11314031]; CCZ1 (BioGRID) [PMID 35831314]; CCZ1B (BioGRID) [PMID 35831314]; CDKN1A (BIND) [PMID 11314031]; CEBPB (BioGRID) [PMID 16651265]; CGAS (BIND) [PMID 11314031]; CIB3 (IntAct/BioGRID) [PMID 32296183]; CITED2 (BIND) [PMID 11314031]; CLASP2 (BIND) [PMID 15619633]; CNR1 (BIND) [PMID 11314031]; CREBBP (BioGRID) [PMID 16734381]; CRX (BioGRID) [PMID 15781457].
SP3 interacts with CTDSPL (BIND) [PMID 15619633]; CUL3 (BioGRID) [PMID 35563538]; DEAF1 (BioGRID) [PMID 23825960]; DEFB135 (BioGRID) [PMID 33961781]; DNMT1 (BioGRID) [PMID 17124180]; E2F1 (BioGRID/HPRD) [PMID 10547281]; EEF1A1 (BIND) [PMID 11314031]; EFL1 (BioGRID) [PMID 35831314]; ELOC (BioGRID) [PMID 35831314]; EP300 (BioGRID/HPRD) [PMID 11517158, 12071960, 12200149, 16734381, 33742100]; EPHA3 (BIND) [PMID 15619633]; ESR1 (IntAct/BioGRID/HPRD) [PMID 10816575, 16651265, 31527615]; ESR2 (BioGRID) [PMID 29509190]; EZR (BIND) [PMID 11314031]; FHIT (BIND) [PMID 15619633]; FHL2 (BioGRID) [PMID 33961781]; FNDC8 (BioGRID) [PMID 33961781]; FOXO3 (BIND) [PMID 11314031]; FOXP4 (BIND) [PMID 11314031]; GABPA (IntAct/BioGRID/HPRD) [PMID 11237613]; GAP43 (BIND) [PMID 15619633]; GCH1 (IntAct/BioGRID) [PMID 16696853]; GJA1 (BIND) [PMID 11314031]; GRHL1 (IntAct) [PMID 35013237]; GRIN1 (HPRD) [PMID 14970236].
SP3 interacts with H2AC6 (BIND) [PMID 11314031]; H2BC11 (BIND) [PMID 11314031]; H2BC13 (BIND) [PMID 11314031]; HDAC1 (BioGRID/HPRD) [PMID 11517158, 12176973, 12200149, 16734381, 17548428, 17906119]; HDAC2 (BioGRID/HPRD) [PMID 12151407, 12176973, 17548428]; HESX1 (BIND) [PMID 15619633]; HLA-A (BIND) [PMID 11314031]; HLTF (BioGRID) [PMID 10391891]; HNRNPH1 (BioGRID) [PMID 26760575]; HTT (IntAct) [PMID 17500595, 32814053]; ITLN1 (BioGRID) [PMID 26186194, 33961781]; ITPR3 (BIND) [PMID 11314031]; KCNAB1 (BIND) [PMID 15619633]; LAMA4 (BIND) [PMID 11314031]; LIN28A (IntAct) [PMID 34816099]; LIN54 (IntAct/BioGRID) [PMID 32296183]; LTF (BIND) [PMID 15619633]; MANF (BIND) [PMID 15619633]; MAP1LC3A (IntAct/BioGRID) [PMID 35044719]; MAP3K7 (BIND) [PMID 11314031]; MAPKAPK3 (BIND) [PMID 15619633]; MBTPS1 (BioGRID) [PMID 33961781]; MDFI (BIND) [PMID 11314031]; ME1 (BIND) [PMID 11314031]; MECP2 (BioGRID) [PMID 20385708].
SP3 interacts with MKRN2 (BIND) [PMID 15619633]; MLH1 (BIND) [PMID 15619633]; MME (BIND) [PMID 15619633]; MTO1 (BIND) [PMID 11314031]; NKX3-1 (BioGRID) [PMID 16201967]; NXPH1 (BioGRID) [PMID 33961781]; OSTM1 (BIND) [PMID 11314031]; PDE10A (BIND) [PMID 11314031]; PDGFRL (BioGRID) [PMID 33961781]; PHF21A (IntAct/BioGRID) [PMID 32296183]; PIAS1 (BioGRID/HPRD) [PMID 12356736]; PML (BioGRID) [PMID 15494207]; POGZ (IntAct/BioGRID) [PMID 32296183]; POPDC2 (BIND) [PMID 15619633]; PPP1CC (BioGRID) [PMID 23401853]; PRICKLE4 (BIND) [PMID 11314031]; PRSS33 (BioGRID) [PMID 33961781]; PTPA (BioGRID) [PMID 23401853]; PTPRG (BIND) [PMID 15619633]; PTPRK (BioGRID) [PMID 26186194]; PXK (BIND) [PMID 15619633]; RARB (BIND) [PMID 15619633]; RB1 (HPRD) [PMID 7732011]; RBBP4 (BioGRID/HPRD) [PMID 12091390, 12943729]; RBMS3 (BIND) [PMID 15619633].
SP3 interacts with RBSN (BIND) [PMID 15619633]; RELA (BioGRID) [PMID 22139845]; RIOK1 (BIND) [PMID 11314031]; RNGTT (BIND) [PMID 11314031]; RPL23A (BIND) [PMID 15619633]; RPL39 (BIND) [PMID 11314031]; RPS20 (BioGRID) [PMID 15494207]; SCHIP1 (BIND) [PMID 15619633]; SEC23A (BioGRID) [PMID 35831314]; SEC63 (BIND) [PMID 11314031]; SENP1 (BIND) [PMID 15546615]; SFPQ (BioGRID) [PMID 19339282]; SGCZ (IntAct/BioGRID) [PMID 26186194, 28514442, 33961781]; SGK1 (BIND) [PMID 11314031]; SHQ1 (BIND) [PMID 15619633]; SNRPB (IntAct/BioGRID) [PMID 32296183]; SNX3 (BIND) [PMID 11314031]; SP1 (BioGRID/HPRD) [PMID 9329821, 10825178, 11517158, 12200149, 12414801, 15247906 and 2 more]; SPANXN2 (IntAct/BioGRID) [PMID 32296183]; SSR3 (BIND) [PMID 15619633]; STK19 (BIND/IntAct/BioGRID/HPRD) [PMID 14667819]; SUB1 (BioGRID) [PMID 23825960]; SUMO1 (HPRD) [PMID 12419227]; TADA3 (BIND) [PMID 15619633]; TCP1 (BioGRID) [PMID 35831314].
SP3 interacts with TFAP4 (BioGRID) [PMID 19505873]; TFEB (BIND) [PMID 11314031]; TGFBR2 (BIND) [PMID 15619633]; TM4SF4 (BIND) [PMID 15619633]; TMEM25 (BioGRID) [PMID 26186194]; TNF (BIND) [PMID 11314031]; TNFAIP3 (BIND) [PMID 11314031]; TOP2A (BIND) [PMID 15546615]; TOPBP1 (BIND) [PMID 15619633]; TP53 (BioGRID/HPRD) [PMID 12665570, 15790310]; TP73 (BioGRID) [PMID 15790310]; TRERF1 (BIND) [PMID 11314031]; TREX1 (BIND) [PMID 15619633]; TRIM67 (BioGRID) [PMID 36215168]; TSHB (IntAct/BioGRID) [PMID 28514442, 33961781]; UBE2I (BioGRID/HPRD) [PMID 12419227, 15494207]; ULBP3 (BIND) [PMID 11314031]; VEGFA (BioGRID) [PMID 15342781]; VHL (BIND) [PMID 15619633]; WRNIP1 (BIND) [PMID 11314031]; YY1 (BioGRID) [PMID 21335086]; ZBTB7A (HPRD) [PMID 12004059]; ZBTB7B (BioGRID) [PMID 17698844]; ZRANB1 (BioGRID) [PMID 35944360].